microRNA set: ORAI2
Species: Homo sapiens
Database: miEAA, miRTarBase mature

microRNAs (203):
hsa-miR-660-3p, hsa-miR-4708-5p, hsa-miR-891a-3p, hsa-miR-1270, hsa-miR-6829-3p, hsa-miR-1260b, hsa-miR-106a-5p, hsa-miR-1539, hsa-miR-6805-3p, hsa-miR-1281, hsa-miR-20a-5p, hsa-miR-5001-3p, hsa-miR-4534, hsa-miR-1976, hsa-miR-6736-3p, hsa-miR-92a-3p, hsa-miR-4772-3p, hsa-miR-302b-3p, hsa-miR-122-3p, hsa-miR-25-5p, hsa-miR-101-3p, hsa-miR-4638-5p, hsa-miR-6791-3p, hsa-miR-6843-3p, hsa-miR-4757-5p,
hsa-miR-620, hsa-miR-139-3p, hsa-miR-5683, hsa-miR-1289, hsa-miR-520d-3p, hsa-miR-302e, hsa-miR-4252, hsa-miR-655-5p, hsa-miR-302a-3p, hsa-miR-1224-3p, hsa-miR-4793-3p, hsa-miR-6504-3p, hsa-miR-1912-3p, hsa-miR-10b-5p, hsa-miR-4676-5p, hsa-miR-1304-3p, hsa-miR-1233-3p, hsa-miR-219a-1-3p, hsa-miR-500a-3p, hsa-miR-5691, hsa-miR-1247-3p, hsa-miR-378a-5p, hsa-miR-6858-3p, hsa-miR-3940-3p, hsa-miR-1295b-5p,
hsa-miR-17-5p, hsa-miR-5591-3p, hsa-miR-2681-3p, hsa-miR-744-3p, hsa-miR-3064-5p, hsa-miR-3663-5p, hsa-miR-4265, hsa-miR-367-3p, hsa-miR-320a-3p, hsa-miR-6088, hsa-miR-6836-3p, hsa-miR-149-5p, hsa-miR-575, hsa-miR-4267, hsa-miR-4438, hsa-miR-4640-5p, hsa-miR-4726-5p, hsa-miR-640, hsa-miR-6778-3p, hsa-miR-6506-5p, hsa-miR-619-5p, hsa-miR-215-3p, hsa-miR-1267, hsa-miR-6794-3p, hsa-miR-2276-5p,
hsa-miR-150-3p, hsa-miR-4531, hsa-miR-129-5p, hsa-miR-4701-5p, hsa-miR-197-3p, hsa-miR-520g-3p, hsa-miR-5089-5p, hsa-miR-520a-3p, hsa-miR-4662a-5p, hsa-miR-3186-5p, hsa-miR-593-5p, hsa-miR-500b-3p, hsa-miR-3198, hsa-miR-4322, hsa-miR-4309, hsa-miR-664a-5p, hsa-miR-4430, hsa-miR-7151-3p, hsa-miR-302d-3p, hsa-miR-939-3p, hsa-miR-1260a, hsa-miR-520h, hsa-miR-562, hsa-miR-6722-5p, hsa-miR-1307-3p,
hsa-miR-372-3p, hsa-miR-6814-5p, hsa-miR-16-5p, hsa-miR-5589-5p, hsa-miR-658, hsa-miR-1295b-3p, hsa-miR-1225-3p, hsa-miR-519d-3p, hsa-miR-4639-3p, hsa-miR-4794, hsa-miR-508-5p, hsa-miR-20b-5p, hsa-miR-6131, hsa-miR-6848-3p, hsa-miR-6787-3p, hsa-miR-3926, hsa-miR-32-5p, hsa-miR-6514-5p, hsa-miR-367-5p, hsa-miR-143-3p, hsa-miR-654-5p, hsa-miR-520c-3p, hsa-miR-4482-5p, hsa-miR-5698, hsa-miR-6499-3p,
hsa-miR-106b-5p, hsa-miR-6879-3p, hsa-miR-363-3p, hsa-miR-6822-3p, hsa-miR-8055, hsa-miR-4485-5p, hsa-miR-6749-3p, hsa-miR-3130-5p, hsa-miR-299-3p, hsa-miR-6769b-5p, hsa-miR-582-5p, hsa-miR-760, hsa-miR-6744-3p, hsa-miR-8082, hsa-miR-3652, hsa-miR-122-5p, hsa-miR-4755-3p, hsa-miR-564, hsa-miR-25-3p, hsa-miR-6821-3p, hsa-miR-661, hsa-let-7a-5p, hsa-miR-150-5p, hsa-miR-4423-5p, hsa-miR-4731-5p,
hsa-miR-186-3p, hsa-miR-3190-5p, hsa-miR-3178, hsa-miR-8069, hsa-miR-10a-5p, hsa-miR-5697, hsa-miR-484, hsa-miR-548s, hsa-miR-3194-3p, hsa-miR-498-5p, hsa-miR-7703, hsa-miR-526b-3p, hsa-miR-3135b, hsa-miR-6769a-5p, hsa-miR-6504-5p, hsa-miR-541-3p, hsa-miR-4770, hsa-miR-4296, hsa-miR-766-3p, hsa-miR-373-3p, hsa-miR-4294, hsa-miR-571, hsa-miR-6501-5p, hsa-miR-504-3p, hsa-miR-92a-2-5p,
hsa-miR-6508-3p, hsa-miR-6513-3p, hsa-miR-3176, hsa-miR-143-5p, hsa-miR-1228-3p, hsa-miR-92b-3p, hsa-miR-302c-3p, hsa-miR-767-5p, hsa-miR-1251-3p, hsa-miR-3193, hsa-miR-5693, hsa-miR-576-3p, hsa-miR-6807-5p, hsa-miR-6735-3p, hsa-miR-8057, hsa-miR-6773-3p, hsa-miR-512-3p, hsa-miR-4695-3p, hsa-miR-6790-3p, hsa-miR-8079, hsa-miR-3664-5p, hsa-miR-1245a, hsa-miR-4786-5p, hsa-miR-3922-3p, hsa-miR-93-5p,
hsa-miR-520e-3p, hsa-miR-6878-3p, hsa-miR-520b-3p
